Organism: Homo sapiens
Source: Harmonizome dataset HPO Gene-Disease Associations
Set type: phenotype
Association: gene-phenotype associations by mapping disease genes to disease phenotypes
Measurement: association by data aggregation

Genes (97):
ZNF469, MYH3, GATA1, C12orf57, GLI3, COL9A3, ALDH18A1, CHRNG, PYCR1, GLRA1, ATP6V0A2, DYM, COLEC11, CHRM3, RBM8A, B3GALT6, COL6A2, EYA1, COL1A1, EIF4A3, TPM2, GDF5, WNT7A, UBE3B, DHODH,
CANT1, RECQL4, RAB23, FLNA, GJA1, AP3B1, SF3B4, KIF22, ZC4H2, PUF60, MYH8, MKKS, FLNB, SLC35A3, GUSB, EXOSC3, COL10A1, DDR2, ERCC1, B3GAT3, HOXA11, COL6A3, CUL7, ATR, COL2A1,
MATN3, NSDHL, MMP2, SLC26A2, COL1A2, SLC35D1, TPM3, CRTAP, HSPG2, DYNC2H1, SOX9, MBTPS2, DYNC2I1, POMT2, PIEZO2, FKBP10, COL6A1, SMOC1, KAT6B, ARSB, DHCR7, ACTA1, RNU4ATAC, TRPV4, EIF2AK3,
GSC, CPAP, RYR1, CD96, HYAL1, THRA, INPPL1, SERPINF1, KANSL1, ARNT2, SHROOM4, GNPTAB, KMT2D, FBN1, SMARCAL1, GLB1, FIG4, PORCN, OCRL, SELENON, SMAD3, OFD1

Gene set: abnormality of the hip joint
An abnormality of the hip joint. (Human Phenotype Ontology, HP_0001384)
Link: http://compbio.charite.de/hpoweb/showterm?id=HP:0001384
